Organism: Candida parapsilosis CDC317
Source: Gene Ontology annotations
Aspect: molecular function
Evidence codes: IEA electronic annotation

Genes annotated directly (1):
- DAC1 (Dac1p): enables, IEA

GO term: N-acetylglucosamine-6-phosphate deacetylase activity
Catalysis of the reaction: H2O + N-acetyl-D-glucosamine 6-phosphate = acetate + D-glucosamine 6-phosphate.
Identifier: GO:0008448
Parent terms: is a hydrolase activity, acting on carbon-nitrogen (but not peptide) bonds, in linear amides; is a deacetylase activity
